Gene set: PMC6327307 F3
Species: Homo sapiens
Database: Enrichr library PFOCR Pathways 2023
Study: PMC6327307
Set type: genes read from a pathway figure of a published paper
Resource: https://pfocr.wikipathways.org/

Genes (14):
BMI1, FBXW7, TF, BATF, SIRT1, BRD4, CDKN2A, TRF, EZH2, TBX21, NUMB, FOXO1, KLRG1, PRC1
